Organism: Mus musculus
Source: Gene Ontology annotations
Aspect: molecular function
Evidence codes: IBA biological aspect of ancestor; IDA direct assay; IEA electronic annotation; IPI physical interaction; ISO sequence orthology

Genes annotated directly (7):
- Adamtsl5 (ADAMTS-like 5): enables, ISO
- Vwa1 (von Willebrand factor A domain containing 1): enables, IDA PMID:23300779
- Ltbp1 (latent transforming growth factor beta binding protein 1): enables, IBA; IEA; ISO
- Adamtsl2 (ADAMTS-like 2): enables, IPI with Fbn1 (has input Fbn1) PMID:25762570; IPI with Fbn2 (has input Fbn2) PMID:25762570
- Polr2a (polymerase (RNA) II (DNA directed) polypeptide A): enables, ISO
- Ltbp2 (latent transforming growth factor beta binding protein 2): enables, IBA
- Mfap5 (microfibrillar associated protein 5): enables, IDA PMID:16439805

GO term: microfibril binding
Binding to a microfibril, any small fibril occurring in biological material.
Identifier: GO:0050436
Parent terms: is a extracellular matrix binding
